# PD181315

Organism: Homo sapiens
Source: Probes & Drugs

Targets (16):
- GABRE (gamma-aminobutyric acid type A receptor subunit epsilon): biochemical pActivity 9.27
- GABRD (gamma-aminobutyric acid type A receptor subunit delta): biochemical pActivity 9.27
- GABRB1 (gamma-aminobutyric acid type A receptor subunit beta1): biochemical pActivity 9.27
- GABRB2 (gamma-aminobutyric acid type A receptor subunit beta2): biochemical pActivity 9.27
- GABRA2 (gamma-aminobutyric acid type A receptor subunit alpha2): biochemical pActivity 9.27
- GABRQ (gamma-aminobutyric acid type A receptor subunit theta): biochemical pActivity 9.27
- GABRA3 (gamma-aminobutyric acid type A receptor subunit alpha3): biochemical pActivity 9.27
- GABRG3 (gamma-aminobutyric acid type A receptor subunit gamma3): biochemical pActivity 9.27
- GABRA5 (gamma-aminobutyric acid type A receptor subunit alpha5): biochemical pActivity 9.27
- GABRB3 (gamma-aminobutyric acid type A receptor subunit beta3): biochemical pActivity 9.27
- GABRA1 (gamma-aminobutyric acid type A receptor subunit alpha1): biochemical pActivity 9.27
- GABRG1 (gamma-aminobutyric acid type A receptor subunit gamma1): biochemical pActivity 9.27
- GABRG2 (gamma-aminobutyric acid type A receptor subunit gamma2): biochemical pActivity 9.27
- GABRA4 (gamma-aminobutyric acid type A receptor subunit alpha4): biochemical pActivity 9.27
- GABRA6 (gamma-aminobutyric acid type A receptor subunit alpha6): biochemical pActivity 9.27
- GABRP (gamma-aminobutyric acid type A receptor subunit pi): biochemical pActivity 9.27
